# ASH1L (ASH1 like histone lysine methyltransferase)

Organism: Homo sapiens
Source: TransmiR v3, ChIP-seq

Level 1: binding at a predicted promoter (45):
- hsa-mir-10395
- hsa-mir-10396a
- hsa-mir-10399
- hsa-mir-10401
- hsa-mir-1179
- hsa-mir-12136
- hsa-mir-1244-1
- hsa-mir-185
- hsa-mir-29b-2
- hsa-mir-29c
- hsa-mir-30c-1
- hsa-mir-30e
- hsa-mir-3124
- hsa-mir-3143
- hsa-mir-3183
- hsa-mir-3198-2
- hsa-mir-330
- hsa-mir-339
- hsa-mir-3648-1
- hsa-mir-3648-2
- hsa-mir-3909
- hsa-mir-4442
- hsa-mir-4477a
- hsa-mir-4746
- hsa-mir-4999
- hsa-mir-5004
- hsa-mir-5087
- hsa-mir-568
- hsa-mir-5692c-2
- hsa-mir-5706
- hsa-mir-640
- hsa-mir-6529
- hsa-mir-659
- hsa-mir-6721
- hsa-mir-6724-1
- hsa-mir-6724-3
- hsa-mir-6737
- hsa-mir-6754
- hsa-mir-6784
- hsa-mir-6798
- hsa-mir-6810
- hsa-mir-6883
- hsa-mir-7-2
- hsa-mir-8078
- hsa-mir-8089

Level 2: binding at a promoter supported by high-throughput data (85):
- hsa-mir-3654
- hsa-mir-648
- hsa-mir-609
- hsa-mir-3163
- hsa-mir-611
- hsa-mir-6755
- hsa-mir-4745
- hsa-mir-6515
- hsa-mir-761
- hsa-mir-5088
- hsa-mir-1273d
- hsa-mir-942
- hsa-mir-4695
- hsa-mir-6833
- hsa-mir-4690
- hsa-mir-3181
- hsa-mir-8055
- hsa-mir-6851
- hsa-mir-1291
- hsa-mir-6752
- hsa-mir-130b
- hsa-mir-4753
- hsa-mir-301a
- hsa-mir-301b
- hsa-mir-6762
- hsa-mir-6873
- hsa-mir-6729
- hsa-mir-6735
- hsa-mir-4800
- hsa-mir-4659a
- hsa-mir-1290
- hsa-mir-658
- hsa-mir-548bb
- hsa-mir-4796
- hsa-mir-5582
- hsa-mir-4781
- hsa-mir-6786
- hsa-mir-6884
- hsa-mir-6839
- hsa-mir-4748
- hsa-mir-2277
- hsa-mir-1236
- hsa-mir-6133
- hsa-mir-6766
- hsa-mir-3607
- hsa-mir-638
- hsa-mir-4312
- hsa-mir-6751
- hsa-mir-3652
- hsa-mir-6877
- hsa-mir-4485
- hsa-mir-943
- hsa-mir-6769a
- hsa-mir-3940
- hsa-mir-454
- hsa-mir-4525
- hsa-mir-6834
- hsa-mir-3651
- hsa-mir-6878
- hsa-mir-3162
- hsa-mir-103a-2
- hsa-mir-6785
- hsa-mir-4666a
- hsa-mir-6801
- hsa-mir-6793
- hsa-mir-593
- hsa-mir-6783
- hsa-mir-6799
- hsa-mir-5187
- hsa-mir-4258
- hsa-mir-4691
- hsa-mir-7113
- hsa-mir-4479
- hsa-mir-6797
- hsa-mir-637
- hsa-mir-7-1
- hsa-mir-3655
- hsa-mir-6791
- hsa-mir-4461
- hsa-mir-148b
- hsa-mir-4646
- hsa-mir-3916
- hsa-mir-4517
- hsa-mir-769
- hsa-mir-128-1
